Organism: Rattus norvegicus
Source: Gene Ontology annotations
Aspect: biological process
Evidence codes: IMP mutant phenotype

Genes annotated directly (1):
- Shtn1 (shootin 1): involved in, IMP PMID:23453953

GO term: actin filament bundle retrograde transport
A process of actin filament bundle distribution that results in the arrangement of actin filament bundles from the periphery toward the interior of the cell.
Identifier: GO:0061573
Parent terms: is a actin filament bundle distribution
